Organism: Rattus norvegicus
Source: Gene Ontology annotations
Aspect: molecular function
Evidence codes: EXP inferred from experiment; IEA electronic annotation; ISO sequence orthology

Genes annotated directly (3):
- Akr1b10 (aldo-keto reductase family 1 member B10): enables, ISO
- Akr1c8 (aldo-keto reductase family 1 member C8): enables, EXP PMID:17574202; EXP PMID:21187079; IEA
- Akr1b15 (aldo-keto reductase family 1 member B15): enables, ISO

GO term: farnesol dehydrogenase activity
Catalysis of the reaction: 2-trans,6-trans-farnesol + NADP+ = 2-trans,6-trans-farnesal + H+ + NADPH.
Identifier: GO:0047886
Parent terms: is a oxidoreductase activity, acting on the CH-OH group of donors, NAD or NADP as acceptor
